Organism: Macaca mulatta
Source: Gene Ontology annotations
Aspect: biological process
Evidence codes: IEA electronic annotation; ISS sequence or structural similarity

Genes annotated directly (1):
- ANG (angiogenin): involved in, ISS

Genes annotated directly: involved in, IEA (6):
A0A5F7ZAL9, CAVIN1, MARS1, POLR1G, SIRT7, SPIN1

Further genes annotated to more specific terms (7):
TCOF1 POLR1A GTF3C2 TAF1B GTF3C5 GTF3C1 POLR1E

GO term: rRNA transcription
The synthesis of ribosomal RNA (rRNA), any RNA that forms part of the ribosomal structure, from a DNA template.
Identifier: GO:0009303
Parent terms: is a DNA-templated transcription; is a rRNA metabolic process
Child terms with annotated genes: nucleolar large rRNA transcription by RNA polymerase I (4); 5S class rRNA transcription by RNA polymerase III (3)
